# PD082255

Organism: Homo sapiens
Source: Probes & Drugs

Targets (6):
- CDK5 (cyclin dependent kinase 5): biochemical pActivity 6.18
- CDK5R1 (cyclin dependent kinase 5 regulatory subunit 1): biochemical pActivity 6.18
- CLK1 (CDC like kinase 1): biochemical pActivity 7.58
- DYRK1A (dual specificity tyrosine phosphorylation regulated kinase 1A): biochemical pActivity 6.96
- GSK3-BETA: biochemical pActivity 5.36
- GSK3A (glycogen synthase kinase 3 alpha): biochemical pActivity 5.36
